Organism: Homo sapiens
Source: Harmonizome dataset HMDB Metabolites of Enzymes
Set type: metabolite
Association: protein-metabolite associations by manual literature curation
Measurement: association by literature curation

Genes (10):
- CYP1A2 (cytochrome P450 family 1 subfamily A member 2)
- CYP2C19 (cytochrome P450 family 2 subfamily C member 19)
- CYP2C8 (cytochrome P450 family 2 subfamily C member 8)
- CYP2D6 (cytochrome P450 family 2 subfamily D member 6 (gene/pseudogene))
- CYP2E1 (cytochrome P450 family 2 subfamily E member 1)
- CYP3A4 (cytochrome P450 family 3 subfamily A member 4)
- FMO3 (flavin containing dimethylaniline monoxygenase 3)
- HTR1B (5-hydroxytryptamine receptor 1B)
- HTR1D (5-hydroxytryptamine receptor 1D)
- MAOA (monoamine oxidase A)

Gene set: Almotriptan
Link: http://www.hmdb.ca/metabolites/HMDB15054
